Organism: Homo sapiens
Source: Harmonizome dataset HMDB Metabolites of Enzymes
Set type: metabolite
Association: protein-metabolite associations by manual literature curation
Measurement: association by literature curation

Genes (48):
B3GALT5, PIGF, SMPD3, PIGK, PIGQ, PIGO, B3GAT1, GLTP, SMPD1, PIGX, PIGM, PIGZ, CD1A, PIGC, PIGV, SAMD8, PLCD3, GBA2, B3GNT5, PIGH, CD1B, PIGP, PIGB, CD1D, PIGA,
GBGT1, GLTPD2, NPC2, GM2A, SMPD4, CD1C, PIGN, GPAA1, CD1E, PIGS, PSAP, LBP, PLEKHA8P1, PIGY, PIGW, PIGG, PLEKHA8, PIGU, PIGT, CPTP, ENPP7, SMPD2, PIGL

Set: SM(d18:1/20:0)
Link: http://www.hmdb.ca/metabolites/HMDB12102
